Organism: Rattus norvegicus
Source: miEAA, GO Annotations indirect mature

microRNAs (1):
rno-miR-181a-5p

microRNA set: response to symbiotic bacterium (GO:0009609)
